# glycine-gated chloride ion channel activity (GO:0022852)

Organism: Homo sapiens
Source: miEAA, GO Annotations indirect mature

microRNAs (29):
hsa-miR-143-3p, hsa-miR-147a, hsa-miR-223-5p, hsa-miR-3153, hsa-miR-330-3p, hsa-miR-335-5p, hsa-miR-3616-5p, hsa-miR-3651, hsa-miR-4311, hsa-miR-4662a-5p, hsa-miR-4670-3p, hsa-miR-4770, hsa-miR-5010-3p, hsa-miR-5584-5p, hsa-miR-5681a, hsa-miR-573, hsa-miR-574-5p, hsa-miR-6077, hsa-miR-6088, hsa-miR-6733-5p, hsa-miR-6739-5p, hsa-miR-6758-5p, hsa-miR-6767-3p, hsa-miR-6818-5p, hsa-miR-6856-5p,
hsa-miR-6867-5p, hsa-miR-6873-5p, hsa-miR-7705, hsa-miR-9500
